# GTF2IRD2 (GTF2I repeat domain containing 2)

Organism: Homo sapiens
Source: ChEA3 tissue library, brain
Content: genes co-expressed with the factor in samples of this tissue

Co-expressed genes (300):
RP11-737F10.1, RP11-65B23.5, BTBD7P1, CA5A, CHST12, RP11-222O23.1, RP11-248E9.1, RP11-321E2.12, RP11-325M4.2, RBMY2GP, AC010468.3, RP11-15D14.2, PRAMEF30P, KRTAP25-1, RP11-244C20.2, RP11-56L13.4, CHCHD2P4, USP9YP32, USP9YP7, AC010086.1, OR4K13, CDY19P, RP11-359P18.2, RNF138P2, RP11-80N2.2,
KIR2DS5, DUX4L21, RP11-1072C15.7, RP11-373D7.1, GSTA12P, CTD-2230M5.1, RP11-435I3.1, OR5AP1P, RP11-767C6.1, KRTAP9-7, RP11-485B17.5, DEFB106A, RPS27AP14, SLC2AXP1, XGY1, REXO1L6P, OR7G2, OR7A18P, SLC20A1P3, GS1-69O6.1, DEFB105B, OR8U3, PUDPP3, RP11-143N13.4, GS1-466O4.5,
USP9YP12, OR8L1P, RBMY2CP, RBMY2DP, RBMY2AP, GEMIN2P1, RP11-164O23.5, OR4K17, IGHVIII-5-2, RP11-507F16.1, RP11-468N14.4, OR5H1, CRIPTOP1, CTD-2526L21.2, OFD1P13Y, ART2BP, CTD-2267G17.2, CTA-125H2.3, AC127391.3, RP11-657G5.2, SEPTIN14P1, KSR1P1, REXO1L4P, IGHV1-12, IGHVIII-76-1,
RP11-539D10.1, ZNF736P2Y, CH17-223I5.10, POM121L12, RP5-837O21.8, DNAJC19P3, MTCYBP6, RP11-524L6.3, IGLVVI-25-1, RP11-167H9.1, RP11-341G2.3, PPP1R26P5, CHEK2P3, UBQLN1P1, IGLV3-26, RP1-43O17.2, RP11-496I2.7, KRTAP9-10P, RP11-864G5.8, GRAMD4P1, RP11-157B13.1, RP11-157B13.14, RP11-428F18.2, USP9YP33, ELOCP10,
ELOCP34, ELOCP24, RP4-775C13.3, AC010141.6, CTD-2054H24.1, RP11-586K12.5, USP9YP18, SLC20A1P2, KRTAP3-4P, RP1-249C1.1, TSPY25P, RP11-12D5.6, RP11-338N12.1, RP11-632K21.6, PNPLA4P1, IGHVII-53-1, RP11-812E19.9, SSX11P, AC092601.1, AC007967.2, RP11-609L23.3, IGHV3-75, OR9Q2, ZNF736P3Y, AC006335.10,
RP11-715F10.6, RP11-575N15.1, IGKV1-32, AC010086.5, AC090955.5, RP11-536C10.2, OR5BN1P, IGKV1D-32, RP11-388E23.4, GS1-466O4.2, CH17-60O17.4, IGHVII-78-1, RP6-166C19.14, RP6-166C19.22, RPL22P5, RP11-556I14.3, RP11-561G1.3, RP11-566H16.1, IGHV3-29, CTD-2358C21.2, RCC2P2, AC006070.12, TRAJ9, TRAPPC2P5, MTCYBP8,
AC005626.3, RP11-27G13.5, IGHVII-15-1, IGKV3OR2-5, RP11-323K10.1, TSPY12P, AC004386.3, IGHEP1, AL591704.9, RP1-81D8.6, LL22NC03-102D1.16, IGHVII-26-2, IGHV3-54, RP11-340I6.11, TRBV16, H2ACP1, MRPS17P5, IGHV3OR16-15, REXO1L5P, RP5-1021I20.7, CDY11P, AC003958.6, DAZ3, S100A7P3, RP11-75N20.2,
ZYXP1, PIGQP1, AC007322.3, MTND4LP12, OR7G15P, RP11-417P24.1, RP11-89A16.1, RP11-163I18.2, RP11-370P15.1, IGHVII-74-1, RP11-380N8.6, KRT19P6, RP11-278L15.4, RP5-1125M8.3, RP1-169P22.2, RP11-373F14.2, LRRC34P2, RP11-100N3.2, IGLVI-68, IGKV1OR2-11, IGKV1OR2-9, IGKV2-19, IGHVII-62-1, RP11-380I20.2, HSFY4P,
TRBV5-2, GS1-115M3.4, LA16C-60G3.5, RP11-492L8.1, AC078974.2, IGKV3D-34, CDY2B, RP11-813B8.2, CH17-60O17.6, LL22NC03-23C6.15, CDY8P, RP11-736K12.1, COX6B1P7, IGHV1-17, KRTAP9-11P, SEPTIN14P24, IGHVII-65-1, AC009121.1, GU182357.5, IGHVII-49-1, CTD-3216D2.4, RP11-19P22.3, RP11-80F22.16, RAB9AP1, RAB9AP3,
IGHVIII-26-1, RP11-429G17.2, RP11-564H18.1, IGKV3-25, RP11-428G5.4, RP11-147B8.2, RP11-31A23.1, IGLJ4, RP11-378N18.1, RP11-536P16.8, TRAJ37, RP11-148O7.2, IGKV3-31, RP11-160K17.1, RP11-147B8.3, RP11-413N13.1, IGKV2-4, HSFY7P, HSFY8P, RP11-56L13.6, OR1M4P, RP11-726G23.6, RP11-467N20.6, IGHV3-50, SPRR2C,
RP11-483E23.5, RP11-170L3.6, RP11-483E23.10, RP4-562D20.2, RP5-1193P9.2, RP11-774G5.1, IGLVI-20, RP3-380C13.2, DEFB108A, RP11-434J24.3, IGHV1-68, RP11-700E23.3, OR4R2P, FABP5P13, PRR20FP, MTND3P20, RP3-433G13.1, PLCE1P1, IGHV1-14, IGKV3D-31, DASS-397D15.5, MTND4LP26, RP11-32B5.4, GU182338.2, IGKV2D-10,
IGHV3-65, CTD-2272G21.1, AC007322.5, IGHVIII-67-3, IGHVII-22-1, RPL37P21, PTP4A1P5, RP5-1004I9.2, TSPY21P, BNIP3P2, RP6-166C19.17, RP6-166C19.20, IGKV2D-36, PPBPP1, RP11-17E15.1, OR4K4P, DEFB128, RP11-73B2.3, AC007967.4, RP11-284H12.1, TSPY16P, LL22NC03-24A12.8, RP11-473E1.1, RP11-443C10.3, RFPL4AP7
